GO term: positive regulation of oxidative phosphorylation uncoupler activity
Species: Mus musculus
Database: Gene Ontology annotations
Description: Any process that activates or increases the frequency, rate or extent of oxidative phosphorylation uncoupler activity.
Identifier: GO:2000277
Parent terms: is a regulation of transmembrane transporter activity; is a positive regulation of transporter activity
Aspect: biological process
Evidence codes: IMP mutant phenotype; ISO sequence orthology

Genes annotated directly (2):
- Park7 (Parkinson disease (autosomal recessive, early onset) 7): involved in, IMP PMID:21068725
- Slc25a4 (solute carrier family 25 (mitochondrial carrier, adenine nucleotide translocator), member 4): involved in, ISO
